enzyme regulator activity
Canis lupus familiaris, Gene Ontology annotations

A molecular function regulator that modulates a catalytic activity.

Identifier: GO:0030234
Synonyms: catalytic regulator activity; enzyme modulator
Parent terms: is a molecular function regulator activity
Child terms with annotated genes: enzyme inhibitor activity (345); enzyme activator activity (478); cyclase regulator activity (13); kinase regulator activity (211); phosphatase regulator activity (87); nitric-oxide synthase regulator activity (4); histone deacetylase regulator activity (1); ornithine decarboxylase regulator activity (5); cysteine-type endopeptidase regulator activity involved in apoptotic process (16); methionine adenosyltransferase regulator activity (1); ubiquitin-protein transferase regulator activity (19); GTP cyclohydrolase I regulator activity (1); nucleoside-triphosphatase regulator activity (432); peptidase regulator activity (217); methyltransferase regulator activity (3)
Aspect: molecular function
Further genes annotated only to more specific terms: 1105
Evidence codes: IBA biological aspect of ancestor; IEA electronic annotation

Genes annotated directly (1):
- DPM2 (dolichyl-phosphate mannosyltransferase subunit 2, regulatory): enables, IEA; IBA

Genes annotated directly: enables, IEA (13):
AHCYL1, CFLAR, GCLM, MTMR9, PSMD1, PSMD2, PSMD3, RGN, SBF1, SBF2, SLN, TRIB1, WDR6

Genes annotated directly: enables, IBA (5):
- ACTR5 (actin related protein 5)
- CALML4 (calmodulin like 4)
- CALML5 (calmodulin like 5)
- CALML6 (calmodulin like 6)
- PRPSAP1 (phosphoribosyl pyrophosphate synthetase associated protein 1)

Genes annotated directly: enables, IBA; IEA (8):
SCG5 A0A8I3N418 COX6A2 MAT2B LOC119868178 THADA A0A8I3PXU1 LOC477508
